Curated Gene Ontology annotations of one organism
Evidence codes: ISS sequence or structural similarity

mitochondrial inner membrane (cellular component, GO:0005743)
- MT-CYB (Cytochrome b): located in, ISS

Organism: Rucervus schomburgki
